PMC3470785-NIHMS377161-supplement-3.pdf-233-E4F1 E4F1
Homo sapiens, Enrichr library Rummagene transcription factors

Study: PMC3470785
Set type: gene sets mined from supplementary tables of open-access papers
Resource: https://rummagene.com/

Genes (41):
UBA3, TSKS, CPXM2, KCNS1, PPP1R9A, RGN, SEC22A, THRA, TNFSF13B, ANO10, HNRNPCL1, CCND1, CBS, ADAMTSL4, ME3, GPR183, RAET1L, MARCHF10, LMOD1, HNRNPCL4, RPP25, SERPIND1, RAB29, GPX2, STAR,
HNRNPCL2, NOB1, SLC39A3, RAET1E, ALKBH4, AMN, GATA4, NPAS1, GNG4, IMPG1, COX11, HNRNPC, NCF4, IMP4, NNMT, RAET1G
